# autosomal dominant nonsyndromic deafness 11

Organism: Rattus norvegicus
Source: Rat Genome Database disease ontology annotations
Evidence codes: ISO sequence orthology

An autosomal dominant nonsyndromic deafness that is characterized by postlingual onset in the first decade of life with a flat or gently downsloping audioprofiles and has material basis in mutation in the MYO7A gene on chromosome 11q13.

Genes annotated directly (1):
- Myo7a (myosin VIIA): ISO from CTD; ISO from OMIM; ISO from ClinVar PMID:10094549

Identifier: DOID:0110543
Synonyms: autosomal dominant deafness 11; autosomal dominant nonsyndromic hearing loss 11; DFNA11
Parent terms: is a autosomal dominant nonsyndromic deafness
